galactose binding
Candida albicans SC5314, Gene Ontology annotations

Binding to aldohexose galactose (galacto-hexose), a common constituent of many oligo- and polysaccharides.

Identifier: GO:0005534
Parent terms: is a monosaccharide binding
Aspect: molecular function
Evidence codes: IDA direct assay

Genes annotated directly (1):
- REP1 (Rep1p): enables, IDA PMID:36723430
